adaptive immune response based on somatic recombination of immune receptors built from immunoglobulin superfamily domains
Homo sapiens, Gene Ontology annotations

An immune response mediated by lymphocytes expressing specific receptors for antigen produced through a somatic diversification process that includes somatic recombination of germline gene segments encoding immunoglobulin superfamily domains. Recombined receptors for antigen encoded by immunoglobulin superfamily domains include T cell receptors and immunoglobulins (antibodies) produced by B cells. The first encounter with antigen elicits a primary immune response that is slow and not of great magnitude. T and B cells selected by antigen become activated and undergo clonal expansion. A fraction of antigen-reactive T and B cells become memory cells, whereas others differentiate into effector cells. The memory cells generated during the primary response enable a much faster and stronger secondary immune response upon subsequent exposures to the same antigen (immunological memory). An example of this is the adaptive immune response found in Mus musculus.

Identifier: GO:0002460
Parent terms: is a adaptive immune response
Child terms with annotated genes: T cell mediated immunity (29); tolerance induction dependent upon immune response (7); germinal center formation (4); B cell mediated immunity (149); T-helper 1 type immune response (33); T-helper 17 type immune response (40); adaptive immune memory response involving T cells and B cells (2); primary adaptive immune response involving T cells and B cells (1)
Aspect: biological process
Evidence codes: IEA electronic annotation

Genes annotated directly (1):
- TGFB1 (transforming growth factor beta 1): involved in, IEA

Further genes annotated to more specific terms (240):
A0A0J9YW62, A0A0J9YWU9, A0A0J9YY99, ADAM17, AIRE, BACH2, BATF, BTN3A2, BTN3A3, C1QA, C1QB, C1QC, C1R, C1S, C2, C3, C4A, C4BPA, C5, CARD9, CCR6, CD19, CD27, CD40, CD40LG,
CD46, CD70, CD74, CD81, CD8A, CR1, CR1L, CR2, CRACR2A, CSF2RB, CTSC, CTSH, CXCL13, EBI3, EMP2, ENTPD7, EXOSC3, EXOSC6, FCER1A, FCER1G, FCER2, FCGR1A, FCGR1BP, FCGR2A, FCGR2B,
FCGR2C, FCGR3A, FCGR3B, FCMR, FCRLB, GATA3, GNL1, HLA-A, HLA-DRB1, HLA-G, HMGB1, HSPD1, IGHA1, IGHA2, IGHD, IGHE, IGHG1, IGHG2, IGHG3, IGHG4, IGHV1-18, IGHV1-2, IGHV1-24, IGHV1-3, IGHV1-38-4,
IGHV1-45, IGHV1-46, IGHV1-58, IGHV1-69, IGHV1-69-2, IGHV1-69D, IGHV1-8, IGHV1OR15-1, IGHV1OR15-9, IGHV1OR21-1, IGHV2-26, IGHV2-5, IGHV2-70, IGHV2-70D, IGHV2OR16-5, IGHV3-11, IGHV3-13, IGHV3-15, IGHV3-16, IGHV3-20, IGHV3-21, IGHV3-23, IGHV3-30, IGHV3-30-3, IGHV3-30-5,
IGHV3-33, IGHV3-35, IGHV3-38, IGHV3-38-3, IGHV3-43, IGHV3-43D, IGHV3-48, IGHV3-49, IGHV3-53, IGHV3-64, IGHV3-64D, IGHV3-66, IGHV3-7, IGHV3-72, IGHV3-73, IGHV3-74, IGHV3-9, IGHV3OR15-7, IGHV3OR16-10, IGHV3OR16-12, IGHV3OR16-13, IGHV3OR16-17, IGHV3OR16-8, IGHV3OR16-9, IGHV4-28,
IGHV4-30-2, IGHV4-30-4, IGHV4-31, IGHV4-34, IGHV4-38-2, IGHV4-39, IGHV4-4, IGHV4-59, IGHV4-61, IGHV4OR15-8, IGHV5-10-1, IGHV5-51, IGHV6-1, IGHV7-4-1, IGHV7-81, IGHV8-51-1, IGKC, IGLC1, IGLC2, IGLC3, IGLC6, IGLC7, IGLL1, IGLL5, IL10,
IL12B, IL17A, IL17B, IL17C, IL17F, IL17RA, IL17RB, IL17RC, IL17RE, IL18, IL18BP, IL18R1, IL18RAP, IL21, IL21R, IL25, IL2RB, IL2RG, IL6, IL6R, IL6ST, IL9R, IRF4, JAG1, JAK1,
KLHL6, LEF1, LIG4, LOC102724971, LY9, MAD2L2, MEF2C, MICA, MSH2, MSH6, MTOR, MYO1G, NBN, NFKBIZ, NOTCH1, PCYT1A, PHB1, PRDM16, PRF1, PSG9, PSMA1, PSMA2, PSMA3, PSMA4, PSMA5,
PSMA6, PSMA7, PSMB1, PSMB10, PSMB2, PSMB3, PSMB4, PSMB8, PSMB9, RFTN1, RNF168, RNF8, RORA, RORC, SANBR, SCART1, SEMA4A, SHLD1, SHLD2, SHLD3, SLA2, SLAMF6, SNAP23, SOCS3, SPN,
STAT3, STAT4, STX11, STXBP2, TBX21, TLR4, TLR8, TMEM98, TRA, TRAF3IP2, TRB, VAMP8, ZBTB16, ZBTB46, ZP3
